Compound: D6808
Species: Homo sapiens
Database: Probes & Drugs

Targets (6):
- AXL (AXL receptor tyrosine kinase): biochemical pActivity 6.4
- KCNH2 (potassium voltage-gated channel subfamily H member 2): cellular pActivity 4.56
- MET (MET proto-oncogene, receptor tyrosine kinase): inhibitor; biochemical pActivity 8.54
- NTRK1 (neurotrophic receptor tyrosine kinase 1): biochemical pActivity 6.36
- NTRK2 (neurotrophic receptor tyrosine kinase 2): biochemical pActivity 5.86
- NTRK3 (neurotrophic receptor tyrosine kinase 3): biochemical pActivity 6.69
